Organism: Danio rerio
Source: Gene Ontology annotations
Aspect: molecular function
Evidence codes: IBA biological aspect of ancestor

Genes annotated directly (1):
- bpnt2 (3'(2'), 5'-bisphosphate nucleotidase 2): enables, IBA

GO term: 3'-nucleotidase activity
Catalysis of the reaction: a 3'-ribonucleotide + H2O = a ribonucleoside + phosphate.
Identifier: GO:0008254
Synonyms: 3' nucleotidase activity
Parent terms: is a nucleotidase activity
